# manchette

Organism: Gallus gallus
Source: Gene Ontology annotations
Aspect: cellular component
Evidence codes: IBA biological aspect of ancestor; IEA electronic annotation

A tubular array of microtubules that extends from the perinuclear ring surrounding the spermatid nucleus to the flagellar axoneme. The manchette may also contain F-actin filaments.

Genes annotated directly (4):
- MEIG1 (meiosis/spermiogenesis associated 1): is active in, IBA
- ODF1 (outer dense fiber of sperm tails 1): is active in, IBA
- SPEF2 (sperm flagellar 2): is active in, IBA
- SPMIP6 (sperm microtubule inner protein 6): is active in, IBA | located in, IEA

Genes annotated directly: located in, IEA (8):
- IQCG (IQ motif containing G)
- SPAG17 (sperm associated antigen 17)
- DNAI1 (dynein axonemal intermediate chain 1)
- STRBP (spermatid perinuclear RNA binding protein)
- CFAP221 (cilia and flagella associated protein 221)
- IFT20 (intraflagellar transport 20)
- PPP1R42 (protein phosphatase 1 regulatory subunit 42)
- LZTFL1 (leucine zipper transcription factor like 1)

Identifier: GO:0002177
Parent terms: is a cellular anatomical structure; part of microtubule cytoskeleton
